Gene set: Mesaxon
Species: Homo sapiens
Database: Harmonizome dataset COMPARTMENTS Text-mining Protein Localization Evidence Scores 2025
Description: Portion of the ensheathing process (either myelin or non-myelin) where the enveloping lips of the ensheathing cell come together so that their apposed plasma membranes run parallel to each other, separated by a cleft 12 nm wide. (Gene Ontology, GO_0097453)
Link: http://amigo.geneontology.org/amigo/term/GO:0097453
Set type: cellular component
Association: protein-cellular component associations from automated text-mining of biomedical literature
Measurement: association by text-mining

Genes (233):
CNTNAP1, MAG, CADM4, KCNA2, NFASC, GJC3, EPB41L2, KCNA1, GJB1, CLDN19, PRG2, CNTNAP2, GLDN, SPTBN4, PXMP2, EGR2, LGI4, JAM3, KCNAB2, NPPC, CNTN2, MPZL1, CADM3, GJC2, EPB41,
NRG1, LNX1, PRX, TJP2, FZR1, GALC, CNTNAP5, ADAM23, IGSF5, ADAM11, PATJ, NRCAM, POU3F1, ZBED6, CLDN11, ADAM28, NEFH, CNTN1, NECTIN1, MARVELD2, SCN8A, SOX10, CLDN5, TJP1, UGT8,
ADAM22, MPP2, GJB6, HEPACAM, TMEM81, JAM2, MAGI2, NGF, CLDN7, CLDN1, NGFR, CLDN2, NEFL, SPTBN1, EPB41L1, MTMR2, NRXN2, PALS2, NAB1, SEPTIN8, LGI3, CLDN3, LGI2, KCNQ2, SLC12A7,
GAL3ST1, NTF3, SLC12A6, SETDB2, DCUN1D2, JAML, ESAM, PXDNL, PXDN, RNMT, CDH2, GAP43, NRXN1, PLP1, RBMY1D, CADM1, LGI1, TAAR2, TAAR5, PARD3, ANK3, OCLN, ERMN, ERBB2, CLDN12,
DCUN1D5, CDC42, S100B, CTNND1, CNTF, CRB3, WHRN, HEPH, LLGL1, EZR, C4A, BDNF, CNTN6, GFAP, NEFM, FGD4, MSN, ERBB3, WASL, TAAR8, F11R, OLIG1, SCN10A, CDH4, OMG,
CADM2, TAAR6, AFDN, JUN, OLIG2, POU3F2, CTNNB1, ANXA3, BEX5, SBF2, DHH, CNTNAP3, NMNAT2, NTRK1, QKI, TAAR9, DUSP15, RBMXL1, ANK2, TRPV3, FGD1, MYOC, FXYD7, DRP2, RDX,
NF2, PTPRB, CACNG2, CXADR, NTF4, KCNJ10, PALS1, SCN2A, AKT1, PMP2, FYCO1, WASF1, KIF20B, CALB1, GJD3, WAS, TUBB3, GDNF, GAPDH, CDH17, VPS72, PTPRZ1, ITGB4, TNFRSF19, MOG,
DICER1, FUT2, RPS3A, NCMAP, SEPTIN7, GJB2, EGF, KCNA10, TJP3, MRPL10, LITAF, MALL, LNX2, RTN4R, NAV1, NCAM1, APIP, SOX8, RTN4, PGP, ARTN, PEX7, L1CAM, SERPINI2, FN1,
UCHL1, MTMR1, ADGRG6, PVALB, LINGO1, TAAR1, FRMD6, FBF1, VCL, CNTNAP4, SLC12A8, NAB2, ADAMTSL1, FOXJ3, CAB39L, RPL13A, ISL1, SEPTIN4, ZNF24, HIBADH, SSX2IP, HSD17B4, RTN4RL2, KCNA4, RTN4RL1,
POTEF, FXYD3, GJB5, EGFL6, AKR1B1, CBX8, DDHD1, NTRK3
